sepsis; systemic infection
Homo sapiens, Harmonizome dataset GAD Gene-Disease Associations

disease cluster belonging to disease group infection (Genetic Association Database)

Set type: disease
Association: gene-disease associations curated from genetic association studies
Measurement: genetic association by data aggregation from genome-wide association and other genetic association studies

Genes (28):
ACE, APOE, BPI, CD14, CXCL2, CXCL8, DEFA1, DEFA3, F5, IL10, IL10RA, IL18, IL1B, IL1RN, IL4R, IL6, IRAK1, LTA, MBL2, MYD88, NOD2, NOS3, PLA2G2A, TLR1, TLR2,
TLR4, TLR5, TNF
